# mrnas

Organism: Homo sapiens
Source: Harmonizome dataset GeneRIF Biological Term Annotations
Set type: biological term
Association: gene-biological term associations from literature-supported statements describing functions of genes
Measurement: association by literature curation

Genes (497):
ABCA1, ABCC8, ACAN, ACVR2A, ADAM22, ADCYAP1, ADCYAP1R1, ADIPOR1, ADIPOR2, ADM, ADRB1, AGO1, AGO2, AGR2, AHR, ALAS1, ALK, ALOX15, ALYREF, ANP32A, ANXA2, APOA1, APOBEC4, APOC3, APOH,
APP, AQP4, AR, AREG, ARF1, ARNT, ARTN, ASPH, ATM, ATP2A1, ATP6V1E1, ATR, ATXN2, ATXN3, AURKB, AXIN2, B2M, BAX, BCL2, BCL2L1, BCL2L11, BCLAF1, BDKRB1, BDKRB2, BIRC3,
BIRC5, BMP2, BMP4, BMP5, BMP6, BRF1, CACNA1C, CALR, CAPN3, CAPRIN1, CASP1, CASP3, CCL2, CCL5, CCL7, CCN2, CCND1, CCR5, CD40LG, CD68, CDH2, CDK6, CDKN1A, CDKN1C, CEBPA,
CEBPB, CELF1, CFH, CHEK2, CHIA, CHIT1, CNOT1, CNR1, COL1A1, COL1A2, COL2A1, COL3A1, COL4A1, COL4A6, COL7A1, COMT, CPEB1, CPSF3, CPT1A, CTCFL, CTLA4, CTNNB1, CXCL8, CYP11A1, CYP21A2,
CYP3A5, DAGLA, DAZ1, DAZL, DCP1A, DCP2, DDX39A, DDX39B, DDX3X, DDX6, DHX29, DHX9, DIABLO, DISC1, DKC1, DND1, DRD1, DRD2, DRD3, DRD4, DRD5, DZIP1, E2F6, EEF1A1, EGF,
EIF2AK2, EIF2S1, EIF3A, EIF3E, EIF3F, EIF3G, EIF4A1, EIF4A3, EIF4E, EIF4EBP1, EIF4EBP2, EIF4ENIF1, EIF4G1, EIF4G2, EIF4H, EIF5A, ELAVL1, EPHB6, EREG, ERG, ERVFRD-1, ERVW-1, ESR1, ESR2, ESRP1,
EXOSC9, F2, FAAH, FAM32A, FASN, FGF2, FGG, FMR1, FSCN1, FST, G3BP1, GABRE, GAD1, GALNS, GAS5, GATA4, GATA6, GCK, GCM1, GDNF, GFAP, GH1, GJA1, GJB2, GLA,
GLI1, GOLM1, GPC3, GRSF1, GSTA1, GSTA2, GSTA4, GUCY1A2, GZMB, H3-4, HAMP, HAS2, HAX1, HBA2, HCRTR1, HCRTR2, HDAC4, HIF1A, HLA-G, HMBS, HMOX1, HNRNPA1P10, HNRNPD, HNRNPK, HNRNPU,
HOXA9, HSPA4, IBTK, ICAM1, IDE, IFIT1, IFNG, IGF1, IGF2BP1, IL10, IL12A, IL17A, IL18, IL1A, IL1B, IL1RAP, IL6, INHA, INHBA, INS, IRAK1, IREB2, ITGAL, IVL, KCNA1,
KCNJ3, KCNJ8, KHDRBS1, KHSRP, KIF17, KIF22, KIR2DL4, KLK15, KRAS, KRT10, KRT19, KTN1, LAMTOR5, LARP1, LILRB1, LMNA, LNX1, LNX2, MAP2K3, MAPK14, MAPKAPK5, MAPT, MBNL1, MBP, MC4R,
MDM2, MGLL, MIF4GD, MIR101-1, MIR122, MIR1279, MIR143, MIR146A, MIR155, MIR15A, MIR16-1, MIR185, MIR191, MIR203A, MIR21, MIR214, MIR218-1, MIR218-2, MIR22, MIR302A, MIR30B, MIR30C1, MIR30C2, MIR338, MIR33A,
MIR548M, MIR613, MIRLET7A1, MIRLET7A3, MKNK1, MMP13, MMP14, MMP2, MMP7, MMP9, MSH6, MT-ATP6, MT-ND1, MT-ND4, MTOR, MYF5, MYF6, MYOD1, MYOG, MZB1, NAT1, NCBP1, NCBP2, NELFA, NELFB,
NELFCD, NELFE, NF1, NFX1, NLRP1, NLRP12, NOTCH1, NPR2, NPY, NR1H3, NR2C1, NR2C2, NTF3, NUCLEOLIN, NUDT16, NUP62, NXF1, OXT, OXTR, PABPC1, PARN, PATL1, PCA3, PCBP1, PCBP2,
PCK1, PDCD4, PDE12, PDE3A, PDGFB, PDGFRB, PEBP1, PELO, PENK, PGRMC1, PINK1, PIWIL2, PIWIL4, PKP3, PLAC1, PLAU, PLAUR, PLOD2, POLRMT, POU2F1, PPARG, PRICKLE1, PRICKLE2, PRKCA, PRKCB,
PRKDC, PSCA, PTBP1, PTEN, PTGS2, PTP4A1, PTP4A3, PTPN12, PUM1, PUM2, PYCARD, PYM1, RAC1, RAC2, RAMP1, RAMP2, RAMP3, RANBP2, RARB, RBM38, RBM4, RBM42, RBM8A, RBMY1A1, RC3H1,
RCOR1, RELN, RFFL, RGS2, RHOH, RLN2, RNF34, RNPS1, ROBO1, RPL11, RPS6, RPS6KB1, RYR1, SATB1, SCGB1D2, SCGB2A1, SCGB2A2, SCT, SDC1, SECISBP2L, SERPINB5, SERPINE1, SERPINE2, SFTPA2, SHH,
SLBP, SLC10A1, SLC13A4, SLC16A10, SLC17A7, SLC22A1, SLC22A2, SLC22A3, SLC25A37, SLC26A2, SLC2A2, SLC32A1, SLC3A2, SLC6A2, SLC7A11, SLC7A2, SLC7A5, SLC7A8, SLCO1A2, SLCO1C1, SLCO3A1, SLCO4A1, SMAD2, SMN1, SMPD2,
SMPD3, SMPD4, SNRPA, SOD1, SREBF2, SRPX, SRSF1, SRSF6, SSB, SSRP1, STAU1, STAU2, STRAP, SUPT16H, SUPV3L1, SYNCRIP, TAAR1, TACR1, TACR3, TBP, TDRD7, TGFB1, TGFB2, TGFB3, TGM3,
THBS1, THBS2, THOC5, THRAP3, THRB, TIAL1, TIMP1, TINCR, TLR4, TMPRSS2, TNF, TNFRSF18, TNFRSF6B, TNFSF4, TP53, TP63, TRAF2, TRIM22, TRPC1, TRPC4, TRPC6, TSHR, TUT1, TUT4, TUT7,
U2AF2, UPF1, UPF3A, UPF3B, UROS, USP39, VAV1, VCAN, VCX3A, VEGFA, VIM, WASF1, WNT2B, WNT3, WNT3A, WNT7A, XPO1, YBX1, ZBP1, ZC3HAV1, ZEB1, ZFP36
